Longevity
Homo sapiens, Harmonizome dataset dbGAP Gene-Trait Associations

The length of time of an organism's life. (Experimental Factor Ontology, EFO_0004300)

Set type: trait
Association: gene-trait associations curated from genetic association studies
Measurement: genetic association by data aggregation from genome-wide association and other genetic association studies

Genes (32):
- APOC1 (apolipoprotein C1)
- ADGRD1 (adhesion G protein-coupled receptor D1)
- NRXN1 (neurexin 1)
- ATRIP (ATR interacting protein)
- TBC1D22A (TBC1 domain family member 22A)
- MAD1L1 (mitotic arrest deficient 1 like 1)
- CDH4 (cadherin 4)
- ABCC4 (ATP binding cassette subfamily C member 4 (PEL blood group))
- CARS1 (cysteinyl-tRNA synthetase 1)
- SVEP1 (sushi, von Willebrand factor type A, EGF and pentraxin domain containing 1)
- STK24 (serine/threonine kinase 24)
- CHLSN (cholesin)
- NTHL1 (nth like DNA glycosylase 1)
- SDAD1 (SDA1 domain containing 1)
- TSC2 (TSC complex subunit 2)
- ZNF516 (zinc finger protein 516)
- NRDE2 (NRDE-2, necessary for RNA interference, domain containing)
- UVSSA (UV stimulated scaffold protein A)
- GABRB3 (gamma-aminobutyric acid type A receptor subunit beta3)
- TGFA (transforming growth factor alpha)
- AKR1B15 (aldo-keto reductase family 1 member B15)
- WDR72 (WD repeat domain 72)
- COL5A1 (collagen type V alpha 1 chain)
- SLC38A10 (solute carrier family 38 member 10)
- NCAM2 (neural cell adhesion molecule 2)
- CAMK4 (calcium/calmodulin dependent protein kinase IV)
- VWA5A (von Willebrand factor A domain containing 5A)
- BIN2 (bridging integrator 2)
- ATCAY (ATCAY kinesin light chain interacting caytaxin)
- GRIN2B (glutamate ionotropic receptor NMDA type subunit 2B)
- COL6A3 (collagen type VI alpha 3 chain)
- ST3GAL3 (ST3 beta-galactoside alpha-2,3-sialyltransferase 3)
